# rRNA (cytosine-C5-)-methyltransferase activity

Organism: Mus musculus
Source: Gene Ontology annotations
Aspect: molecular function
Evidence codes: IBA biological aspect of ancestor; IDA direct assay; IEA electronic annotation; IMP mutant phenotype; ISO sequence orthology; ISS sequence or structural similarity

Catalysis of the transfer of a methyl group from S-adenosyl-L-methionine to cytosine to form 5-methylcytosine in small subunit ribosomal RNA.

Genes annotated directly (5):
- Nsun5 (NOL1/NOP2/Sun domain family, member 5): enables, IDA PMID:31722427; IBA; IEA; ISO
- Nop2 (NOP2 nucleolar protein): enables, ISS; IBA; ISO
- Nsun6 (NOL1/NOP2/Sun domain family member 6): enables, IBA
- Nsun2 (NOL1/NOP2/Sun domain family member 2): enables, IBA
- Nsun4 (NOL1/NOP2/Sun domain family, member 4): enables, IMP PMID:24516400; IBA; ISO

Identifier: GO:0009383
Parent terms: is a C-methyltransferase activity; is a rRNA (cytosine) methyltransferase activity
